# Opisthorchiasis

Organism: Homo sapiens
Source: Enrichr library Rare Diseases AutoRIF ARCHS4 Predictions
Set type: genes associated with a disease
Resource: https://amp.pharm.mssm.edu/geneshot/

Genes (200):
ABCB4, ABCD1, ABCG8, ACOX2, ACSM5, ADH1A, ADH1C, ADH6, AFM, AGT, AGXT, AKR1C4, ALB, ALDH4A1, AMBP, ANG, ANGPTL3, ANXA11, AOX1, APCS, APH1A, APOA5, APOC1, APOC2, APOC3,
APOC4-APOC2, APOH, ARG1, ASGR2, ASL, BAAT, BCL3, BHMT2, C1R, C1RL, C1S, C2, C3, C3P1, C4A, C4BPA, C5, C6, C8A, C8B, C9, CEBPB, CERS2, CES1, CFB,
CFH, CFHR2, CFHR3, CFHR4, CFHR5, CHMP4B, CPB2, CTSA, CTSZ, CYP27A1, CYP2C8, CYP2C9, CYP2D6, CYP2E1, CYP4A11, CYP8B1, DPYS, ENTPD5, EPHX1, F11, F12, F13B, F2, F7, F9,
FCGRT, FGA, FGB, FGG, FGL1, FMO3, FTCD, FURIN, G6PC1, GAA, GJB1, GLYCTK, GRINA, GRN, GYS2, H6PD, HAO1, HAO2, HEXB, HGD, HGFAC, HNF4A, HP, HPD, HPN,
HPR, HPX, HRG, HSD17B6, IL13RA1, INHBC, ISY1-RAB43, ITIH1, ITIH2, ITIH3, ITIH4, KHNYN, KNG1, LAMP1, LASP1, LRP10, MAPKAPK2, MAT1A, MBL2, MGAT1, MGAT4B, MOGS, MST1, MTND4P20, MVP,
NAGLU, NECTIN2, NR1H4, NR1I2, NUCB1, OAF, OGFR, ORM1, ORM2, OSGIN1, OTC, P4HB, PACSIN2, PAH, PCK2, PLG, PLXNB2, PON1, POR, PROC, PRODH2, PXDC1, RAB5C, RP4-608O15.3, RP5-966M1.6,
RRBP1, RXRA, SAA4, SBNO2, SDF4, SDS, SEC16B, SEC61A1, SELENOP, SEPHS2, SERPINA1, SERPINA11, SERPINA4, SERPINC1, SERPIND1, SERPINF2, SLC22A1, SLC22A7, SLC25A47, SLC27A2, SLC2A2, SLC38A3, SLC39A14, SLC39A7, SLCO1B1,
SPSB1, SQOR, SQSTM1, SRC, STEAP3, SURF4, TDO2, TF, TGOLN2, TICAM1, TMBIM1, TMEM127, TMEM176A, TMEM63B, TNIP1, TOM1, TRIM25, TST, UGT1A4, UGT2B10, UGT2B4, UGT2B7, UROC1, VTN, ZDHHC5
